familial hyperaldosteronism II
Mus musculus, Alliance of Genome Resources disease annotations

A familial hyperaldosteronism characterized by hypertension due to increased aldosterone, often with hypokalemia that has material basis in heterozygous mutation in the CLCN2 gene on chromosome 3q27.

Identifier: DOID:0061249
Synonyms: Familial Hyperaldosteronism, Type II; FH II; HALD2
Parent terms: is a autosomal dominant disease; is a familial hyperaldosteronism
Evidence codes: IEA electronic annotation; TAS traceable author statement

Associated genes (1):
- Clcn2 (chloride channel, voltage-sensitive 2): implicated via orthology, IEA based on CLCN2 (Hsa) | implicated, TAS (Clcn2<em1Uis>) PMID:31727896
